# metronidazole

Organism: Homo sapiens
Source: Harmonizome dataset GeneRIF Biological Term Annotations
Set type: biological term
Association: gene-biological term associations from literature-supported statements describing functions of genes
Measurement: association by literature curation

A member of the class of imidazoles substituted at C-1, -2 and -5 with 2-hydroxyethyl, nitro and methyl groups respectively. It has activity against anaerobic bacteria and protozoa, and has a radiosensitising effect on hypoxic tumour cells. It may be given by mouth in tablets, or as the benzoate in an oral suspension. The hydrochloride salt can be used in intravenous infusions. Metronidazole is a prodrug and is selective for anaerobic bacteria due to their ability to intracellularly reduce the nitro group of metronidazole to give nitroso-containing intermediates. These can covalently bind to DNA, disrupting its helical structure, inducing DNA strand breaks and inhibiting bacterial nucleic acid synthesis, ultimately resulting in bacterial cell death. (Chemical Entities of Biological Interest Ontology, CHEBI_6909)

Genes (2):
- CYP2A6 (cytochrome P450 family 2 subfamily A member 6)
- CRP (C-reactive protein)
